Organism: Schizosaccharomyces pombe
Source: PomBase single-locus phenotype annotations

Genes whose perturbation gives this phenotype (11):
- cds1 (replication checkpoint kinase cds1): cds1delta (deletion, Western blot assay) PMID:17039252
- cdt1 (DNA replication licensing factor Cdt1): cdt1-PIP28A+4 (amino_acid_mutation, Not assayed or wild type, Western blot assay) PMID:21493688; cdt1-PIP301A10 (amino_acid_mutation, Not assayed or wild type, Western blot assay) PMID:21493688; cdt1-PIP28A2 (amino_acid_mutation, Not assayed or wild type, Western blot assay) PMID:21493688
- pcn1 (DNA polymerase delta processivity factor): pcn1-K164R (amino_acid_mutation, Not assayed or wild type, Western blot assay) PMID:21493688
- rad1 (checkpoint clamp complex protein Rad1): rad1delta (deletion, Western blot assay) PMID:21493688
- rad13 (DNA repair nuclease Rad13): rad13delta (deletion, Western blot assay) PMID:21493688
- rad17 (RFC-like checkpoint protein Rad17): rad17delta (deletion, Western blot assay) PMID:21493688
- rad3 (ATR checkpoint kinase Rad3): rad3delta (deletion, Western blot assay) PMID:17039252
- rad8 (ATP-dependent chromatin remodeller/ubiquitin-protein ligase E3 Rad8): rad8delta (deletion, Western blot assay) PMID:21493688
- rad9 (checkpoint clamp complex protein Rad9): rad9delta (deletion, Western blot assay) PMID:21493688
- rhp18 (postreplication repair E3 ubiquitin-protein ligase): rhp18delta (deletion, Western blot assay) PMID:21493688
- uve1 (endonuclease Uve1): uve1delta (deletion, Western blot assay) PMID:21493688

Phenotype: normal protein degradation during cellular response to UV
A cellular process phenotype observed in the vegetative growth phase of the life cycle in which protein degradation is normal (i.e. indistinguishable from wild type) when the cell is exposed to ultraviolet light. Protein degradation, also known as protein catabolism, is any metabolic process that results in the destruction of the native, active configuration of a protein, with or without the hydrolysis of peptide bonds.
Identifier: FYPO:0005181
Synonyms: normal protein breakdown during cellular response to UV; normal protein catabolic process during cellular response to UV; normal protein catabolism during cellular response to UV; normal protein degradation during cellular response to ultraviolet light; normal protein degradation during cellular response to UV during vegetative growth
Parent terms: is a normal protein degradation during vegetative growth
